# TFCP2L1 (transcription factor CP2 like 1)

Organism: Homo sapiens
Source: ChEA3 tissue library, colon
Content: genes co-expressed with the factor in samples of this tissue

Co-expressed genes (300):
FZD5, CLMN, SATB2, KIF13B, PADI2, NEO1, PRR5L, AHCYL2, SLC4A4, PLEKHA6, GALNT12, RBM47, SLC22A23, SHROOM3, MYO1D, EPHA10, MYO7B, RAPGEFL1, NEDD4L, MTMR11, DOP1B, TJP3, MBOAT1, CNNM4, PLA2G4F,
PAQR8, ARHGAP44, SLC9A2, GRAMD4, ZZEF1, CAPN5, PDE8A, HSD11B2, VDR, HNF4A, MAPK13, PLEKHA7, PCDH1, VAV3, ATP8B1, VIPR1, SLC35D1, CDC50B, SH3BGRL2, TMPRSS2, TRPM4, PDCD4, CDKN2B, DAB2IP, SLC44A4,
GPD1L, LLGL2, PLEKHH1, SCNN1A, BRPF3, PARM1, AOC1, ARHGEF10L, PITPNM3, CES3, UNC13B, DNM2, B4GALNT3, PACSIN2, GPRIN2, CTNND1, FCGBP, TTC22, INSR, CGN, NR1I2, RAVER2, MLXIP, NHSL3, ZDHHC23,
GBA2, NIPAL2, BDH1, LGR4, FXYD3, PPARGC1B, SIPA1L3, GUCY2C, SGK2, MAGI3, ADCY6, TRPM6, ATP8A1, INAVA, RREB1, ZBTB7B, PLEKHG6, MICAL3, ST14, SLC26A2, MAST2, ABCC3, ZFYVE28, BICDL2, ATP1A1,
CPT1A, ST6GALNAC1, TRAK1, AKAP1, SMPD3, RETSAT, SLC22A5, ABR, MYO5B, SACK1E, KIF16B, MYH14, MGLL, XK, CANT1, SOWAHB, MOB3B, KIAA1671, LDHD, GOLM1, SH3RF2, SEMA4G, SHROOM1, NR3C2, SYTL2,
ATP2C2, PPARGC1A, LIPH, APPL2, FHDC1, MAOA, CA12, SLC6A7, MGAT4B, CKMT1A, PIGZ, CLDN3, FARP2, LRRC31, NRARP, CWH43, NEURL1B, C1orf21, CASD1, PLCE1, NAPEPLD, SUCLG2, ACVR1B, COBL, ABHD17C,
HHLA2, CDX1, PHYKPL, PIK3C2B, ABO, PRR15, LGALS4, PLCD1, CDH1, ERBB3, GPBP1L1, PAG1, ERBB2, CLIC5, GNA11, TLCD4, UGP2, SLC17A4, RNF152, AKAP19, DSC2, USH1C, GPA33, TMEM131, OTULINL,
AMN, PLCD3, TEP1, USP54, PDE9A, CLCN2, FRYL, PDE3A, GAK, TOX3, MACIR, EPHX2, MCTP2, FAM110C, SLC35A3, NET1, LRRFIP2, TMEM164, TMEM236, CCDC68, PAPSS2, LRRC1, SIPA1L2, DSG2, MYO15B,
CMTM4, KIAA1217, ANKRD9, HEPH, SLC9A1, TCEA3, AFDN, TMCC3, TDP2, MISP, KLF3, DYRK2, EPS8L3, ATP10B, CDCA4P2, IGSF9, ARHGEF16, CLDN7, B3GNT3, PTK6, MMP15, RAB11FIP1, EPCAM, MUC12, TLN2,
ACOX1, MINK1, CHP1, PTPRF, TSPAN3, CDC42BPG, MFSD6, ESRP2, GALNT7, CHP2, CRYBG1, FMN1, PPP1R1B, ILDR1, TPCN1, MICAL2, MARVELD3, LRATD1, SLC44A3, TACC2, WSCD1, KLC4, LRRC19, ELF3, TINAG,
CAMK2N1, MCF2L, HIGD1A, MYO1E, DTX4, SRI, TPRN, TPD52, IHH, CC2D1A, ESRP1, PKP2, SPPL2A, CDH17, MTM1, TMT1A, SMIM14, SPINT1, WNK4, GOLGA3, A1CF, CMBL, B3GALT5, WNK2, STAP2,
BMP3, TMEM87B, VSIG2, PHLPP2, CAPN9, ARHGEF5, ABCA5, SCNN1B, SPON1, KLF4, GLTP, COXFA4L3, KRT20, SH3D19, DQX1, KRCC1, PTPN21, BCAS1, PTPRH, CDHR1, RFLNA, VILL, CASP7, ACADS, SLC25A24
